# ARID2 (AT-rich interaction domain 2)

Organism: Homo sapiens
Source: ChEA3 tissue library, lymphatic
Content: genes co-expressed with the factor in samples of this tissue

Co-expressed genes (300):
ALMS1, MED13, PDS5B, RP11-536C10.3, CEP97, RP11-124L9.1, EMSY, CEP128, MBD5, KMT2C, TRAJ51, NIPBL, SP4, CEP350, UTY, H1-4, SCAI, ZNF451, USP37, CBX5, ACVR2B, PHF3, CPLANE1, XRN1, SSBP2,
HIPK1, TRDMT1, MTRFR, CAMK4, KDM5A, TRAJ11, MAB21L3, LCLAT1, STK33, IKZF2, ZNF236, RFX3, PIK3C3, MGA, CNOT1, TCF12, PHIP, MDM4, SATB1, RFX7, ATAD5, N4BP2, ASH1L, TRAJ40, PCM1,
KCNA3, SBNO1, ZBED6, FAM228B, INO80D, LIN54, REV3L, TAS2R18P, ZNF407, TFDP2, H2BC12L, LIG3, TBC1D32, AC159540.14, VPS13B, GDAP2, ADAMTSL3, NSD1, RP11-627K11.3, SENP1, BCOR, MED13L, LATS1, KANSL1, RTTN,
CHD9, CHD6, MKLN1, TRAJ13, GPRASP3P1, PXYLP1, RP3-509L4.3, AC074375.1, YBX1P3, ANKRD17, PBRM1, CDY4P, USF3, NEIL3, LDLRAD4, HNRNPA3P11, TRAJ28, MTCO2P1, ARPP21, TBC1D19, RP11-402K9.1, MMS22L, ASB3, OPALIN, UBXN2B,
RPAP2, E2F2, TRAJ14, KIAA1328, HUWE1, VWC2L, COX5BP3, NF1, ASTN2, TRAF6, UNC80, TRAJ38, SMAD2, SNRPGP18, ZNF649, SHPRH, RP11-455G16.1, ABCF2P2, MPHOSPH9, OLA1P3, BCL11B, RPL7P45, SCAPER, CLASP1, H2BC7,
ZNF518B, PIAS1, H2AC8, CDC73, ABT1P1, TRAJ20, ZNF460, CCDC7, ATP10B, CCDC186, RP11-723O4.6, ZNF292, H2AC20, R3HDM1, LINC02898, TSHR, CHRNA3, AC008072.1, RP11-666F17.2, CDK6, ZNF644, FAM106A, MTRNR2L1, RLIM, TRBV3-2,
MIPOL1, CCDC125, ERCC6L2, CHD1, PCDHA4, AC006994.1, HMGN1P8, RP11-393I2.2, CCDC171, MTRNR2L11, ALG11, TMEM182, RO60, SUMO2P14, CCP110, FRYL, ATXN7L1, EI24P2, SP1, CPSF2, AKAP9, TRAJ22, POU2F1, H2AC16, RP11-114N19.5,
TRAJ6, NPAT, NMNAT1P1, UBE2V2P2, PHC3, FRK, FSIP2, MSI2, UBN2, TBCK, TRBV1, BRWD3, GSK3B, DNTT, RP11-201O14.1, AL109927.1, PGBD4P1, PTBP3, RICTOR, BIRC6, MOB1B, UGT3A2, OR10T1P, CD8B2, AVL9,
BRD10, JARID2, TRBV5-7, ITPR2, TCF20, RP11-47I22.4, AE000661.36, RP11-256K9.1, NRDE2, H2AC14, EYS, RP11-311H10.7, WDPCP, SP3, H2BC4, CTD-2206N4.4, ZNF141, HBS1L, ARFGEF1, TRBC2, BPTF, RAD23BP1, DENND1B, ARHGAP32, PCSK5,
THEMIS, TET2, LDHAP2, RNF169, RPL17P3, HELZ, SPICE1, AC007253.1, AC006042.8, BRWD1, AL691477.1, SIN3A, ZNF652, HNRNPA1P76, FBXL4, CCDC30, DGKE, PUM1, ACOT11, AC069063.2, TOGARAM1, NOPCHAP1, ZNF670-ZNF695, ZNF654, RPL35AP18,
CEP85L, DRP2, MAP1A, TTK, NUP155, MSH3, TAS2R30, ZNF124, FAM241A, ZNF91, RP11-17E4.1, TRPM7, H1-3, ASPM, PTAR1, TRAJ31, TRAJ33, KIF2A, MON2, IGHVIII-44, PDE12, FRS2, RP11-764I5.1, CEP295, NCOA1,
HSPA8P3, ZNF217, PAXIP1, SETD2, TRAJ55, ATP6V1G1P6, TRBV15, ZNF493, PLCL1, VCPIP1, BRCA2, G2E3, BCAS3, CACYBPP1, ATP7A, CD1A, KDM5B, ZNF148, CCDC144BP, POFUT3, MKI67, PRR14L, TRBV8-2, H2BC5, ZDHHC15
